Organism: Mus musculus
Source: Gene Ontology annotations
Aspect: biological process
Evidence codes: IEA electronic annotation; IMP mutant phenotype; ISO sequence orthology

Genes annotated directly (4):
- Cav3 (caveolin 3): involved in, ISO; IEA
- Cln3 (CLN3 lysosomal/endosomal transmembrane protein, battenin): involved in, IMP PMID:24227717
- Itsn1 (intersectin 1 (SH3 domain protein 1A)): involved in, ISO; IEA
- Nedd4l (neural precursor cell expressed, developmentally down-regulated gene 4-like): involved in, ISO

GO term: positive regulation of caveolin-mediated endocytosis
Any process that activates or increases the frequency, rate or extent of caveolin-mediated endocytosis.
Identifier: GO:2001288
Synonyms: positive regulation of caveolae-dependent endocytosis; positive regulation of caveolae-mediated endocytosis; positive regulation of caveolin-dependent endocytosis
Parent terms: is a positive regulation of endocytosis; is a regulation of caveolin-mediated endocytosis
Regulates: positively regulates caveolin-mediated endocytosis
